Transcription factor: ZNF85 (zinc finger protein 85)
Species: Homo sapiens
Database: ChEA3 tissue library, cervix
Content: genes co-expressed with the factor in samples of this tissue

Co-expressed genes (300):
ZNF486, RAB7B, SDR42E1, KBTBD11, CYP27C1, ITGA4, TRIP11, CTSH, IL36R, VPS4B, ZIK1, POPDC1, SMIM3, RALA, SLC52A3, DNAJC3, TXNDC17, TAF1B, SULT1E1, SREK1IP1, SELENOT, RSPRY1, RP11-538P18.1, ADAM19, RP11-460N11.2,
GSKIP, G2E3, ESF1, CBLN2, SQOR, RPL26P37, ARPC2, ZNF28, CRYBG1, SCFD1, METTL14, RPL3P3, CTD-3035D6.1, CHRNB1, ZNF542P, GIN1, DSE, TMCC3, RP11-78H18.2, RPS7P4, FKBP3, MBNL1, CEP15, LSM6, XRCC4,
CTCFL, RP4-641G12.4, RP11-254G11.1, ZNF876P, SNX6, TEFM, ANAPC13, BRDT, TBC1D23, STEAP2, GALNT4, DNAJC25-GNG10, CASP1P2, LPAR3, STAM2, MFSD2B, AREG, MYNN, FABP5, RNF175, FRMD4B, SEPTIN7, PCNX4, ARG2, CDC42,
PHAX, INHBA, SLC25A30, CEP63, EMBP1, DUSP10, SIRPA, RP11-824M15.3, PTAFR, MTND6P4, CSTA, REST, SYPL1, MTSS1, RASSF6, JAK2, ZNF518B, ARL4C, COMMD10, RP11-624L12.1, SPCS3, RIOX2, CD40, SEC22A, ARL13B,
STAP2, WNK3, SNRPB2, ACTR6, RPL6P29, CYP8B1, SUSD6, PAG1, RP11-592N21.1, CA2, PTMAP5, SEPTIN7P7, AC010677.5, IRF5, AF224669.3, RPS20P14, DENND1C, AP5M1, VPS35P1, TERF1, RP5-961K14.2, PDCD1LG2, TTC5, RP11-524O24.2, ARHGAP10,
ACTR3, UBE2V2, DUSP11, STX7, GJB2, MTCO1P24, ZNF654, RP11-151F5.2, ENY2, HLA-DQB1, FLRT2, INPP4B, RPL34P21, ZHX2, CLDND1, INIP, XRN2, LYRM2, MARCHF7, RP11-345J13.1, FTLP2, PUM3, ABRACL, EIF5A2, LSM5,
XDH, CLEC10A, MMP1, FKBP5, KRABD5, IFT46, PRXL2C, PCYT1A, EXOC1, RAC2, PPP2R3C, VENTXP4, RPL13AP3, BTBD7, RPL30P5, GALNT3, ZNF568, ZNF613, SLC8A1, RPL12P38, STX12, RPSAP52, NDUFB6, RPS4XP1, FMN1,
CEACAM22P, C3orf38, AC010468.1, NAA20, RP11-465N4.2, RPRD1B, CAPZA1, B3GALNT1, GALC, RP11-92K2.2, RASA2, RP11-953B20.2, B3GNT5, CALM2, RBM7, POLE4, GNA15, RP11-120J4.1, GTPBP8, ACER3, RBIS, MRPL1, GP5, CDKL2, TMEM255B,
TNNI1, AC144530.1, ADGRE1, EMB, ZNF69, MOB3B, RP4-814D15.2, RP11-812I20.2, RASSF4, MREG, CHIC2, DDX18, YWHAZP5, AL023875.1, ZNF684, C1D, STK3, BLZF1, GOLGA6L4, MEIKIN, PAQR7, UBE2N, ZNF559-ZNF177, PPIAL4F, RABL3,
CTSC, PAK2, LUZP1, AC009413.2, SEC23B, RPL21P103, ZNF93, CDC40, FYTTD1, RNASE1, TREM2, HLA-DRB5, RP11-566K19.12, TBX18, HSPD1P1, AP000568.2, BCAP29, ELMOD2, ASPHD2, RPS3AP49, AP1B1P1, AC008753.3, TIMM9, INAVA, PAFAH1B2,
METTL5, ZNF675, SKIL, SEC62, EMC2, RP11-20O24.1, RNF144B, CFHR1, CNIH4, ARF6, RP11-146N23.1, TNFRSF17, ALG5, NDE1P2, GCNT1, ZNF329, STEAP1B, IRAK4, GZMB, CENPCP1, STAMBP, PBDC1, SYK, NIPSNAP3A, HVCN1,
RP11-3J10.7, RNF111, ADGRF1, GTF3C6, XIAP, ZNF100, SLC35A1, THUMPD1, ABHD18, RPL35P3, SMIM30, FRMD4A, SELENOW, N4BP1, ZNF551, RPL21P66, RP11-690D19.1, PTBP3, ARHGAP18, ZNF577, CARM1LP, RGS12, HMGN2P6, LRRK2, OBI1
